ARNT (aryl hydrocarbon receptor nuclear translocator) (part 4 of 5)
Homo sapiens, TFLink, small- and large-scale evidence

Targets, continued:
PHEX, PHF1, PHF10, PHF11, PHF12, PHF13, PHF14, PHF19, PHF2, PHF20, PHF20L1, PHF21A, PHF21B, PHF23, PHF3, PHF5A, PHF6, PHF7, PHGDH, PHGR1, PHIP, PHKA1, PHKA2, PHKB, PHKG1,
PHKG2, PHLDA1, PHLDA3, PHLDB1, PHLDB2, PHLDB3, PHLPP1, PHLPP2, PHOSPHO1, PHOSPHO2, PHPT1, PHRF1, PHTF1, PHTF2, PHYH, PHYHD1, PHYHIP, PHYKPL, PI16, PI3, PI4K2A, PI4K2B, PI4KA, PI4KB, PIANP,
PIAS1, PIAS2, PIAS3, PIAS4, PIBF1, PICALM, PICK1, PIDD1, PIERCE1, PIERCE2, PIEZO1, PIEZO2, PIF1, PIGA, PIGB, PIGBOS1, PIGC, PIGF, PIGG, PIGH, PIGK, PIGL, PIGM, PIGN, PIGO,
PIGP, PIGQ, PIGT, PIGU, PIGV, PIGW, PIGX, PIGY, PIGZ, PIH1D1, PIH1D2, PIK3AP1, PIK3C2A, PIK3C2B, PIK3C2G, PIK3C3, PIK3CA, PIK3CB, PIK3CD, PIK3CG, PIK3IP1, PIK3R1, PIK3R2, PIK3R3, PIK3R4,
PIK3R5, PIK3R6, PIKFYVE, PILRA, PILRB, PIM1, PIM2, PIM3, PIMREG, PIN1, PIN4, PINK1, PINLYP, PINX1, PIP, PIP4K2A, PIP4K2B, PIP4K2C, PIP4P1, PIP4P2, PIP5K1A, PIP5K1B, PIP5K1C, PIP5KL1, PIPOX,
PIR, PIRT, PISD, PITHD1, PITPNA, PITPNB, PITPNC1, PITPNM1, PITPNM2, PITPNM3, PITRM1, PITX1, PITX2, PITX3, PIWIL4, PJA1, PJA2, PJVK, PKD1, PKD1L1, PKD1L2, PKD1L3, PKD2, PKD2L2, PKDCC,
PKDREJ, PKHD1L1, PKIA, PKIB, PKIG, PKLR, PKM, PKMYT1, PKN1, PKN2, PKN3, PKNOX1, PKP1, PKP2, PKP4, PLA2G12A, PLA2G15, PLA2G2A, PLA2G2C, PLA2G2D, PLA2G2E, PLA2G2F, PLA2G3, PLA2G4A, PLA2G4B,
PLA2G4C, PLA2G4D, PLA2G4F, PLA2G6, PLA2G7, PLA2R1, PLAA, PLAAT1, PLAAT2, PLAAT3, PLAAT5, PLAC8, PLAC8L1, PLAG1, PLAGL1, PLAGL2, PLAT, PLAU, PLAUR, PLBD1, PLBD2, PLCB1, PLCB3, PLCB4, PLCD1,
PLCD3, PLCD4, PLCG1, PLCG2, PLCH1, PLCL1, PLCL2, PLCXD1, PLCXD2, PLCXD3, PLCZ1, PLD1, PLD2, PLD3, PLD6, PLEC, PLEK2, PLEKHA1, PLEKHA2, PLEKHA3, PLEKHA4, PLEKHA5, PLEKHA6, PLEKHA7, PLEKHA8,
PLEKHB1, PLEKHB2, PLEKHD1, PLEKHF1, PLEKHF2, PLEKHG1, PLEKHG2, PLEKHG3, PLEKHG4, PLEKHG4B, PLEKHG5, PLEKHG6, PLEKHH1, PLEKHH2, PLEKHH3, PLEKHJ1, PLEKHM2, PLEKHM3, PLEKHN1, PLEKHO2, PLEKHS1, PLGRKT, PLIN1, PLIN2, PLIN3,
PLIN5, PLK1, PLK2, PLK3, PLK4, PLK5, PLLP, PLN, PLOD1, PLOD2, PLOD3, PLP1, PLP2, PLPBP, PLPP1, PLPP2, PLPP3, PLPP4, PLPP5, PLPP6, PLPPR1, PLPPR2, PLPPR4, PLPPR5, PLRG1,
PLS1, PLS3, PLSCR1, PLSCR2, PLSCR3, PLSCR4, PLSCR5, PLVAP, PLXDC1, PLXDC2, PLXNA2, PLXNA3, PLXNA4, PLXNB1, PLXNB2, PLXNB3, PLXNC1, PLXND1, PM20D1, PM20D2, PMAIP1, PMCH, PMEL, PMEPA1, PMF1,
PMFBP1, PMIS2, PML, PMM1, PMM2, PMP22, PMPCA, PMPCB, PMS1, PMS2, PMVK, PNCK, PNISR, PNKD, PNKP, PNLIPRP1, PNMA1, PNMA2, PNMA6E, PNMA8A, PNMA8B, PNMA8C, PNN, PNO1, PNP,
PNPLA3, PNPLA4, PNPLA6, PNPLA7, PNPLA8, PNPO, PNPT1, PNRC1, PNRC2, POC1A, POC1B, POC1B-GALNT4, POC5, PODXL, PODXL2, POF1B, POFUT1, POFUT2, POFUT3, POFUT4, POGK, POGLUT1, POGLUT2, POGLUT3, POGZ,
POLA1, POLA2, POLB, POLD1, POLD2, POLD3, POLD4, POLDIP2, POLDIP3, POLE, POLE2, POLE3, POLE4, POLG, POLG2, POLH, POLI, POLK, POLL, POLM, POLN, POLQ, POLR1A, POLR1B, POLR1C,
POLR1D, POLR1E, POLR1F, POLR1G, POLR1H, POLR2A, POLR2B, POLR2D, POLR2E, POLR2F, POLR2G, POLR2H, POLR2I, POLR2K, POLR2L, POLR2M, POLR3A, POLR3B, POLR3C, POLR3D, POLR3E, POLR3F, POLR3G, POLR3GL, POLR3H,
POLR3K, POLRMT, POM121, POM121C, POM121L12, POM121L2, POMGNT1, POMGNT2, POMK, POMP, POMT1, POMT2, PON2, PON3, POP1, POP5, POP7, POPDC2, POPDC3, POR, PORCN, POSTN, POT1, POU2AF2, POU2F1,
POU2F2, POU2F3, POU3F1, POU3F2, POU4F2, POU6F1, POU6F2, PPA2, PPAN, PPARA, PPARD, PPARG, PPARGC1B, PPAT, PPCDC, PPCS, PPDPF, PPEF1, PPFIA1, PPFIA2, PPFIA3, PPFIA4, PPFIBP2, PPHLN1, PPIA,
PPIB, PPIC, PPID, PPIE, PPIF, PPIG, PPIH, PPIL1, PPIL2, PPIL3, PPIL4, PPIL6, PPIP5K2, PPM1B, PPM1D, PPM1E, PPM1F, PPM1G, PPM1H, PPM1J, PPM1K, PPM1L, PPM1M, PPME1, PPOX,
PPP1CA, PPP1CB, PPP1CC, PPP1R10, PPP1R11, PPP1R12A, PPP1R12B, PPP1R12C, PPP1R13B, PPP1R13L, PPP1R14A, PPP1R14B, PPP1R14C, PPP1R15A, PPP1R15B, PPP1R16A, PPP1R16B, PPP1R18, PPP1R1A, PPP1R1C, PPP1R2, PPP1R21, PPP1R26, PPP1R2B, PPP1R2C,
PPP1R35, PPP1R36, PPP1R37, PPP1R3A, PPP1R3B, PPP1R3C, PPP1R3D, PPP1R3E, PPP1R3F, PPP1R3G, PPP1R7, PPP1R8, PPP1R9A, PPP1R9B, PPP2CA, PPP2CB, PPP2R1A, PPP2R1B, PPP2R2A, PPP2R2B, PPP2R2C, PPP2R2D, PPP2R3A, PPP2R3B, PPP2R3C,
PPP2R5A, PPP2R5B, PPP2R5C, PPP2R5D, PPP2R5E, PPP3CB, PPP3CC, PPP3R1, PPP3R2, PPP4C, PPP4R1, PPP4R2, PPP4R3A, PPP4R3B, PPP4R4, PPP5C, PPP5D1P, PPP6C, PPP6R1, PPP6R2, PPP6R3, PPRC1, PPT1, PPT2, PPTC7,
PPWD1, PPY, PQBP1, PRADC1, PRAF2, PRAG1, PRAME, PRAMEF1, PRAMEF12, PRAP1, PRB2, PRB3, PRC1, PRCC, PRCP, PRDM1, PRDM10, PRDM12, PRDM13, PRDM15, PRDM2, PRDM4, PRDM5, PRDM8, PRDX1,
PRDX2, PRDX3, PRDX4, PRDX5, PRDX6, PREB, PRELID1, PRELID2, PRELID3A, PRELID3B, PRELP, PREP, PREPL, PREX1, PREX2, PRG4, PRICKLE1, PRICKLE2, PRICKLE3, PRICKLE4, PRIM1, PRIM2, PRIMPOL, PRKAA1, PRKAA2,
PRKAB1, PRKAB2, PRKACA, PRKACB, PRKAG1, PRKAG2, PRKAG3, PRKAR1A, PRKAR1B, PRKAR2A, PRKAR2B, PRKCA, PRKCB, PRKCD, PRKCE, PRKCH, PRKCI, PRKCQ, PRKCSH, PRKCZ, PRKD1, PRKD2, PRKD3, PRKDC, PRKG1,
PRKN, PRKRA, PRKRIP1, PRKX, PRLHR, PRLR, PRM1, PRMT1, PRMT2IP, PRMT3, PRMT5, PRMT6, PRMT7, PRMT9, PRND, PRNP, PRNT, PROC, PROCA1, PROCR, PROKR1, PROM2, PRORP, PROS1, PROSER1,
PROSER2, PROSER3, PROX2, PROZ, PRP4K, PRPF18, PRPF19, PRPF3, PRPF31, PRPF38A, PRPF38B, PRPF39, PRPF4, PRPF40A, PRPF40B, PRPF6, PRPF8, PRPH, PRPS1, PRPS2, PRPSAP1, PRPSAP2, PRR11, PRR12, PRR13,
PRR14, PRR14L, PRR15, PRR15L, PRR16, PRR18, PRR19, PRR23C, PRR23E, PRR25, PRR29, PRR3, PRR34, PRR35, PRR36, PRR5, PRR5-ARHGAP8, PRR5L, PRR7, PRR9, PRRC1, PRRC2B, PRRC2C, PRRG2, PRRG4,
PRRT1, PRRT1B, PRRT2, PRRT3, PRRT4, PRRX1, PRRX2, PRSS12, PRSS16, PRSS2, PRSS22, PRSS23, PRSS27, PRSS35, PRSS50, PRSS51, PRSS8, PRTFDC1, PRTG, PRUNE1, PRUNE2, PRX, PRXL2A, PRXL2C, PSAP,
PSAPL1, PSAT1, PSCA, PSD, PSD2, PSD3, PSD4, PSEN1, PSEN2, PSENEN, PSG11, PSG3, PSIP1, PSKH1, PSKH2, PSMA1, PSMA2, PSMA3, PSMA4, PSMA5, PSMA6, PSMA7, PSMB1, PSMB11, PSMB2,
PSMB3, PSMB4, PSMB5, PSMB6, PSMB7, PSMB8, PSMB9, PSMC1, PSMC2, PSMC3, PSMC3IP, PSMC4, PSMC5, PSMC6, PSMD1, PSMD10, PSMD11, PSMD12, PSMD13, PSMD14, PSMD2, PSMD3, PSMD4, PSMD5, PSMD6,
PSMD7, PSMD8, PSMD9, PSME1, PSME2, PSME3, PSME3IP1, PSME4, PSMF1, PSMG1, PSMG2, PSMG3, PSMG4, PSORS1C1, PSPC1, PSPH, PSPN, PSRC1, PSTK, PSTPIP1, PSTPIP2, PTAFR, PTAR1, PTBP1, PTBP2,
PTBP3, PTCD1, PTCD2, PTCD3, PTCH1, PTCH2, PTCHD1, PTCRA, PTDSS1, PTDSS2, PTEN, PTER, PTGER2, PTGER3, PTGER4, PTGES, PTGES2, PTGES3, PTGES3L, PTGFRN, PTGIS, PTGR1, PTGR2, PTGR3, PTGS2,
PTH1R, PTH2, PTH2R, PTHLH, PTK2, PTK2B, PTK6, PTK7, PTMA, PTMS, PTN, PTOV1, PTP4A1, PTP4A2, PTPA, PTPDC1, PTPMT1, PTPN1, PTPN12, PTPN13, PTPN14, PTPN18, PTPN2, PTPN21, PTPN22,
PTPN23, PTPN3, PTPN4, PTPN5, PTPN6, PTPN7, PTPN9, PTPRA, PTPRD, PTPRE, PTPRF, PTPRG, PTPRJ, PTPRK, PTPRM, PTPRN2, PTPRQ, PTPRR, PTPRS, PTPRU, PTPRZ1, PTRH1, PTRH2, PTRHD1, PTS,
PTTG1, PTTG1IP, PTTG2, PUDP, PUF60, PUM1, PUM2, PUM3, PURA, PURB, PURG, PUS1, PUS10, PUS3, PUS7, PUS7L, PUSL1, PVALEF, PVR, PWP1, PWWP2A, PWWP2B, PWWP3A, PXDC1, PXDN,
PXDNL, PXK, PXMP2, PXMP4, PXN, PXT1, PXYLP1, PYCARD, PYCR2, PYCR3, PYDC2, PYGB, PYGL, PYGM, PYHIN1, PYM1, PYROXD1, PYROXD2, PYURF, PYY, PZP, QARS1, QDPR, QKI, QNG1,
QPCT, QPCTL, QPRT, QRFP, QRFPR, QRICH1, QRSL1, QSER1, QSOX1, QSOX2, QTMAN, QTRT1, QTRT2, R3HCC1, R3HCC1L, R3HDM1, R3HDM2, R3HDM4, RAB10, RAB11A, RAB11B, RAB11FIP1, RAB11FIP2, RAB11FIP3, RAB11FIP4,
RAB11FIP5, RAB12, RAB13, RAB15, RAB17, RAB18, RAB19, RAB1A, RAB1B, RAB20, RAB21, RAB22A, RAB23, RAB24, RAB25, RAB26, RAB27A, RAB27B, RAB28, RAB29, RAB2A, RAB2B, RAB30, RAB31, RAB32,
RAB33A, RAB33B, RAB34, RAB35, RAB36, RAB37, RAB38, RAB39A, RAB39B, RAB3A, RAB3B, RAB3D, RAB3GAP1, RAB3GAP2, RAB3IP, RAB40B, RAB40C, RAB41, RAB42, RAB43, RAB4A, RAB4B, RAB5A, RAB5B, RAB5C,
RAB5IF, RAB6A, RAB6B, RAB7A, RAB7B, RAB8A, RAB8B, RAB9A, RAB9B, RABAC1, RABEP1, RABEP2, RABEPK, RABGAP1, RABGAP1L, RABGEF1, RABGGTA, RABGGTB, RABIF, RABL3, RABL6, RAC1, RAC2, RAC3, RACGAP1,
RACK1, RAD1, RAD17, RAD21, RAD21L1, RAD23A, RAD23B, RAD50, RAD51, RAD51AP1, RAD51AP2, RAD51B, RAD51C, RAD52, RAD54B, RAD54L, RAD54L2, RAD9A, RAD9B, RADIL, RADX, RAE1, RAET1E, RAET1G, RAET1L,
RAF1, RAG1, RAI1, RAI14, RAI2, RALA, RALB, RALBP1, RALGAPA1, RALGAPA2, RALGAPB, RALGDS, RALGPS1, RALGPS2, RALY, RALYL, RAMAC, RAMP1, RAMP2, RAN, RANBP1, RANBP10, RANBP17, RANBP2, RANBP3,
RANBP3L, RANBP6, RANBP9, RANGAP1, RANGRF, RAP1A, RAP1B, RAP1GAP, RAP1GAP2, RAP1GDS1, RAP2A, RAP2B, RAP2C, RAPGEF1, RAPGEF2, RAPGEF3, RAPGEF4, RAPGEF5, RAPGEF6, RAPGEFL1, RAPH1, RAPSN, RARA, RARB, RARG,
RARRES1, RARS1, RARS2, RASA1, RASA2, RASA3, RASAL1, RASAL2, RASD1, RASD2, RASEF, RASGEF1A, RASGEF1B, RASGEF1C, RASGRF1, RASGRP1, RASGRP3, RASL10A, RASL10B, RASL11A, RASL11B, RASL12, RASSF1, RASSF10, RASSF3,
RASSF4, RASSF5, RASSF6, RASSF7, RASSF8, RASSF9, RAVER1, RAVER2, RB1, RB1CC1, RBAK, RBAK-RBAKDN, RBBP4, RBBP5, RBBP6, RBBP7, RBBP8, RBBP8NL, RBBP9, RBCK1, RBFA, RBFOX1, RBFOX2, RBFOX3, RBIS,
RBKS, RBL1, RBL2, RBM10, RBM11, RBM12, RBM12B, RBM14, RBM15, RBM15B, RBM17, RBM18, RBM19, RBM20, RBM22, RBM23, RBM24, RBM25, RBM26, RBM27, RBM28, RBM3, RBM33, RBM34, RBM38,
RBM39, RBM4, RBM42, RBM43, RBM45, RBM47, RBM48, RBM4B, RBM5, RBM6, RBM7, RBM8A, RBMS1, RBMS2, RBMS3, RBMX, RBMX2, RBMXL1, RBMXL3, RBP1, RBP2, RBP3, RBP5, RBPJ, RBPJL,
RBPMS, RBPMS2, RBSN, RBX1, RC3H1, RC3H2, RCAN1, RCAN2, RCAN3, RCBTB1, RCC1, RCC2, RCCD1, RCHY1, RCL1, RCN1, RCN2, RCOR1, RCOR2, RCOR3, RCSD1, RD3, RD3L, RDH10, RDH11,
RDH12, RDH13, RDH14, RDH16, RDH5, RDX, RECK, RECQL, RECQL4, RECQL5, REEP2, REEP3, REEP4, REEP5, REEP6, REG1B, REG3A, REL, RELA, RELB, RELCH, RELL1, RELL2, RELN, RELT,
REM1, REM2, REPIN1, REPS1, REPS2, RER1, RERE, RERGL, RESF1, REST, RETREG1, RETREG2, RETSAT, REV1, REV3L, REX1BD, REXO1, REXO2, REXO4, REXO5, RFC1, RFC2, RFC3, RFC4, RFESD,
RFFL, RFK, RFLNA, RFNG, RFPL2, RFT1, RFTN1, RFWD3, RFX1, RFX2, RFX3, RFX5, RFX6, RFX7, RFXANK, RFXAP, RGCC, RGL1, RGL2, RGL3, RGL4, RGMA, RGMB, RGP1, RGS1,
RGS10, RGS12, RGS13, RGS14, RGS16, RGS18, RGS19, RGS2, RGS20, RGS21, RGS22, RGS3, RGS5, RGS6, RGS7, RGS9, RGS9BP, RGSL1, RHBDD1, RHBDD2, RHBDD3, RHBDF1, RHBDF2, RHBDL1, RHBDL2,
RHBDL3, RHBG, RHCE, RHCG, RHD, RHEB, RHEBL1, RHEX, RHOA, RHOB, RHOBTB1, RHOBTB2, RHOBTB3, RHOC, RHOD, RHOF, RHOG, RHOH, RHOQ, RHOT1, RHOT2, RHOU, RHOV, RHPN1, RHPN2,
RIBC1, RIBC2, RIC1, RIC8A, RIC8B, RICTOR, RIDA, RIF1, RIGI, RILP, RILPL1, RILPL2, RIMBP2, RIMKLA, RIMOC1, RIMS1, RIMS2, RIMS3, RIMS4, RIN1, RIN2, RIN3, RING1, RINT1, RIOK1,
RIOK2, RIOK3, RIOX1, RIOX2, RIPK1, RIPK2, RIPK4, RIPOR1, RIPOR2, RIPOR3, RIPPLY2, RIT1, RIT2, RITA1, RLBP1, RLF, RLIG1, RLIM, RLN2, RLN3, RMC1, RMDN1, RMDN2, RMDN3, RMI1,
RMI2, RMND1, RMND5A, RMND5B, RMP64, RNASE10, RNASE11, RNASE12, RNASE13, RNASE4, RNASE6, RNASEH1, RNASEH2A, RNASEH2B, RNASEK, RNASEK-C17orf49, RNASEL, RNASET2, RND1, RND2, RND3, RNF10, RNF103, RNF11, RNF111,
RNF112, RNF113A, RNF114, RNF115, RNF121, RNF122, RNF123, RNF125, RNF126, RNF128, RNF13, RNF130, RNF133, RNF135, RNF138, RNF139, RNF14, RNF141, RNF144A, RNF144B, RNF145, RNF146, RNF149, RNF150, RNF151,
RNF152, RNF157, RNF166, RNF167, RNF168, RNF169, RNF17, RNF170, RNF180, RNF181, RNF182, RNF183, RNF185, RNF186, RNF187, RNF19A, RNF19B, RNF2, RNF20, RNF207, RNF208, RNF212, RNF212B, RNF213, RNF214,
RNF215, RNF216, RNF217, RNF220, RNF222, RNF223, RNF224, RNF225, RNF227, RNF24, RNF25, RNF26, RNF31, RNF32, RNF34, RNF38, RNF4, RNF40, RNF41, RNF43, RNF44, RNF5, RNF6, RNF7, RNF8,
RNFT1, RNFT2, RNGTT, RNH1, RNMT, RNPC3, RNPEP, RNPEPL1, RNPS1, RO60, ROBO1, ROBO3, ROCK1, ROCK2, ROGDI, ROM1, ROMO1, ROPN1B, ROPN1L, ROR1, ROR2, RORA, RORB, RORC, RP1,
RP1L1, RP2, RP9, RPA1, RPA2, RPA3, RPAIN, RPAP1, RPAP2, RPAP3, RPE, RPEL1, RPF1, RPF2, RPGR, RPGRIP1L, RPH3A, RPH3AL, RPIA, RPL10, RPL10A, RPL10L, RPL11, RPL12, RPL13,
RPL13A, RPL14, RPL15, RPL17, RPL17-C18orf32, RPL18, RPL18A, RPL19, RPL21, RPL22, RPL22L1, RPL23, RPL23A, RPL24, RPL26, RPL26L1, RPL27, RPL27A, RPL28, RPL29, RPL3, RPL30, RPL32, RPL34, RPL35,
RPL35A, RPL36, RPL36A, RPL36A-HNRNPH2, RPL36AL, RPL37, RPL38, RPL39, RPL39L, RPL3L, RPL4, RPL41, RPL5, RPL6, RPL7, RPL7A, RPL7L1, RPL8, RPL9, RPLP0, RPLP1, RPLP2, RPN1, RPN2, RPP14,
RPP21, RPP25, RPP25L, RPP30, RPP38, RPP40, RPRD1A, RPRD1B, RPRD2, RPRM, RPRML, RPS10, RPS10-NUDT3, RPS11, RPS12, RPS13, RPS14, RPS15, RPS15A, RPS16, RPS18, RPS19, RPS19BP1, RPS2, RPS20,
RPS21, RPS23, RPS24, RPS25, RPS26, RPS27, RPS27A, RPS27AP5, RPS28, RPS29, RPS3, RPS3A, RPS4X, RPS4Y1, RPS5, RPS6, RPS6KA1, RPS6KA2, RPS6KA4, RPS6KA5, RPS6KA6, RPS6KB1, RPS6KB2, RPS6KC1, RPS6KL1,
RPS7, RPS8, RPS9, RPSA, RPTN, RPTOR, RPUSD1, RPUSD2, RPUSD4, RRAD, RRAGA, RRAGB, RRAGC, RRAGD, RRAS, RRAS2, RRBP1, RREB1, RRH, RRM1, RRM2, RRM2B, RRP1, RRP12, RRP15,
RRP1B, RRP36, RRP7A, RRP8, RRP9, RRS1, RSAD1, RSAD2, RSBN1, RSBN1L, RSF1, RSL1D1, RSL24D1, RSPH1, RSPH14, RSPH3, RSPH4A, RSPH6A, RSPO1, RSPO2, RSPRY1, RSRC1, RSRC2, RSRP1, RSU1,
RTBDN, RTCA, RTCB, RTEL1, RTEL1-TNFRSF6B, RTF1, RTF2, RTKN, RTKN2, RTL1, RTL10, RTL5, RTL6, RTL8A, RTL8B, RTL8C, RTL9, RTN1, RTN2, RTN3, RTN4, RTN4IP1, RTN4RL1, RTN4RL2, RTP2,
RTP3, RTP5, RTRAF, RTTN, RUBCN, RUBCNL, RUFY1, RUFY2, RUFY3, RUFY4, RUNDC1, RUNDC3A, RUNDC3B, RUNX1, RUNX1T1, RUNX2, RUSC1, RUSC2, RUSF1, RUVBL1, RUVBL2, RWDD1, RWDD2A, RWDD2B, RWDD3,
RWDD4, RXFP1, RXFP4, RXRA, RXRB, RXRG, RXYLT1, RYBP, RYK, RYR1, RYR3, S100A1, S100A10, S100A11, S100A12, S100A13, S100A14, S100A16, S100A2, S100A3, S100A4, S100A6, S100A7P3, S100A8, S100A9,
S100B, S100P, S100PBP, S100Z, S1PR2, S1PR4, SAA2, SAA2-SAA4, SAAL1, SAC3D1, SACK1A, SACK1B, SACK1C, SACK1D, SACK1E, SACK1F, SACK1G, SACK1H, SACM1L, SAE1, SAFB, SAFB2, SAG, SALL1, SALL3,
SALL4, SAMD10, SAMD11, SAMD12, SAMD13, SAMD14, SAMD4A, SAMD4B, SAMD5, SAMD7, SAMD9, SAMHD1, SAMM50, SAMSN1, SAMTOR, SANBR, SAP130, SAP18, SAP25, SAP30, SAP30BP, SAP30L, SAPCD1, SAPCD2, SAR1A,
SAR1B, SARAF, SARM1, SARNP, SARS1, SARS2, SART1, SART3, SASH1, SASH3, SASS6, SAT1, SAT2, SATB1, SATB2, SATL1, SAV1, SAXO1, SAXO2, SAXO4, SAXO5, SAXO6, SAYSD1, SBDS, SBF1,
SBF2, SBK1, SBK3, SBNO1, SBNO2, SBSN, SC5D, SCAF1, SCAF11, SCAF4, SCAF8, SCAI, SCAMP1, SCAMP2, SCAMP3, SCAMP4, SCAMP5, SCAND1, SCAND3, SCAP, SCAPER, SCARA3, SCARA5, SCARB1, SCCPDH,
SCD, SCD5, SCEL, SCFD1, SCFD2, SCG5, SCGB1D1, SCGB1D2, SCGB2A1, SCGB2A2, SCGB2B2, SCGB3A1, SCGB3A2, SCGN, SCHIP1, SCIN, SCLT1, SCLY, SCMH1, SCML1, SCML2, SCML4, SCN1B, SCN2B, SCN3A,
SCN4A, SCN4B, SCN5A, SCN7A, SCN9A, SCNM1, SCNN1A, SCNN1G, SCO2, SCOC, SCP2, SCP2D1, SCPEP1, SCRG1, SCRIB, SCRN2, SCRN3, SCRT1, SCTR, SCUBE1, SCUBE2, SCUBE3, SCYGR1, SCYGR2, SCYGR3,
SCYGR4, SCYGR7, SCYL1, SCYL2, SCYL3, SDAD1, SDC1, SDC2, SDC3, SDC4, SDCBP, SDCBP2, SDCCAG8, SDE2, SDF2, SDF2L1, SDF4, SDHA, SDHAF1, SDHAF2, SDHAF3, SDHAF4, SDHB, SDHC, SDHD,
SDK1, SDK2, SDR39U1, SDR42E1, SDR9C7, SDS, SDSL, SEC11A, SEC11C, SEC13, SEC14L1, SEC14L2, SEC14L4, SEC14L5, SEC16A, SEC16B, SEC22A, SEC22B, SEC22C, SEC23A, SEC23B, SEC23IP, SEC24A, SEC24B, SEC24C,
SEC24D, SEC31A, SEC31B, SEC61A1, SEC61A2, SEC61B, SEC61G, SEC62, SEC63, SECISBP2, SECISBP2L, SECTM1, SEH1L, SEL1L, SEL1L2, SEL1L3, SELE, SELENBP1, SELENOF, SELENOH, SELENOI, SELENOK, SELENOM, SELENON, SELENOO,
SELENOP, SELENOS, SELENOT, SELENOW, SELL, SELP, SELPLG, SEM1, SEMA3A, SEMA3B, SEMA3C, SEMA3D, SEMA3E, SEMA3F, SEMA3G, SEMA4A, SEMA4B, SEMA4C, SEMA4D, SEMA4F, SEMA4G, SEMA5A, SEMA5B, SEMA6A, SEMA6C,
SEMA6D, SEMA7A, SEMG2, SENP1, SENP2, SENP3, SENP3-EIF4A1, SENP5, SENP6, SENP7, SENP8, SEPHS1, SEPHS2, SEPSECS, SEPTIN1, SEPTIN10, SEPTIN11, SEPTIN12, SEPTIN2, SEPTIN5, SEPTIN6, SEPTIN7, SEPTIN8, SEPTIN9, SERAC1,
SERBP1, SERF2, SERGEF, SERHL2, SERINC1, SERINC2, SERINC3, SERINC4, SERINC5, SERP1, SERPINA11, SERPINA12, SERPINA3, SERPINA5, SERPINA7, SERPINB1, SERPINB12, SERPINB2, SERPINB5, SERPINB6, SERPINE1, SERPINE2, SERPINE3, SERPINH1, SERPINI1,
SERTAD1, SERTAD2, SERTAD3, SERTAD4, SESN1, SESN2, SESN3, SESTD1, SET, SETBP1, SETD1A, SETD1B, SETD2, SETD3, SETD5, SETD6, SETD9, SETDB1, SETDB2, SETMAR, SETX, SEZ6L2, SF1, SF3A1, SF3A2,
SF3A3, SF3B1, SF3B2, SF3B3, SF3B4, SF3B5, SF3B6, SFI1, SFMBT1, SFMBT2, SFN, SFPQ, SFR1, SFRP4, SFRP5, SFSWAP, SFT2D1, SFT2D2, SFT2D3, SFTA3, SFTPA1, SFTPA2, SFTPC, SFXN1, SFXN2,
SFXN3, SFXN4, SFXN5, SGCD, SGCE, SGF29, SGIP1, SGK1, SGK2, SGK3, SGMS1, SGMS2, SGO1, SGO2, SGPL1, SGPP1, SGPP2, SGSH, SGSM1, SGSM2, SGSM3, SGTA, SGTB, SH2B1, SH2B3,
SH2D1A, SH2D2A, SH2D3A, SH2D3C, SH2D4B, SH2D5, SH2D6, SH2D7, SH3BGR, SH3BGRL2, SH3BP1, SH3BP2, SH3BP4, SH3BP5L, SH3D19, SH3GL1, SH3GL2, SH3GL3, SH3GLB1, SH3GLB2, SH3KBP1, SH3PXD2A, SH3PXD2B, SH3RF1, SH3RF2,
SH3TC1, SH3TC2, SH3YL1, SHANK1, SHANK2, SHARPIN, SHB, SHBG, SHC1, SHC2, SHC3, SHC4, SHCBP1L, SHD, SHF, SHFL, SHISA2, SHISA4, SHISA5, SHISA9, SHISAL2B, SHKBP1, SHLD1, SHLD2, SHLD3,
SHMT1, SHMT2, SHOC1, SHOC2, SHOX2, SHPK, SHPRH, SHQ1, SHROOM1, SHROOM2, SHROOM3, SHROOM4, SHTN1, SIAE, SIAH1, SIAH2, SIAH3, SIDT1, SIDT2, SIGIRR, SIGLEC1, SIGLEC10, SIGLEC11, SIGLEC15, SIGLECL1,
SIGMAR1, SIK2, SIK3, SIKE1, SIL1, SIM1, SIM2, SIN3A, SIN3B, SINHCAF, SIPA1, SIPA1L1, SIPA1L3, SIRAL1, SIRAL2, SIRPB1, SIRPB2, SIRT1, SIRT2, SIRT3, SIRT4, SIRT5, SIRT6, SIT1, SIVA1,
SIX1, SIX2, SIX3, SIX4, SIX5, SKA2, SKA3, SKAP1, SKAP2, SKI, SKIC3, SKIC8, SKIDA1, SKIL, SKP1, SKP2, SLA, SLA2, SLAIN1, SLAIN2, SLAMF7, SLBP, SLC10A2, SLC10A3, SLC10A4,
SLC10A6, SLC10A7, SLC11A2, SLC12A1, SLC12A2, SLC12A4, SLC12A5, SLC12A6, SLC12A8, SLC12A9, SLC13A1, SLC13A2, SLC13A3, SLC13A4, SLC14A2, SLC15A1, SLC15A3, SLC15A4, SLC16A1, SLC16A10, SLC16A11, SLC16A13, SLC16A14, SLC16A2, SLC16A3,
SLC16A5, SLC16A6, SLC16A7, SLC16A9, SLC17A2, SLC17A3, SLC17A4, SLC17A5, SLC17A6, SLC17A7, SLC17A9, SLC18A1, SLC18A3, SLC18B1, SLC19A2, SLC19A3, SLC19A4P, SLC1A1, SLC1A3, SLC1A4, SLC1A5, SLC1A6, SLC20A1, SLC20A2, SLC22A10,
SLC22A11, SLC22A12, SLC22A15, SLC22A17, SLC22A2, SLC22A23, SLC22A24, SLC22A31, SLC22A4, SLC22A5, SLC22A7, SLC22A9, SLC23A1, SLC23A2, SLC23A3, SLC24A1, SLC24A3, SLC25A1, SLC25A10, SLC25A11, SLC25A12, SLC25A13, SLC25A14, SLC25A15, SLC25A16,
SLC25A17, SLC25A19, SLC25A20, SLC25A21, SLC25A22, SLC25A23, SLC25A24, SLC25A25, SLC25A27, SLC25A28, SLC25A29, SLC25A3, SLC25A30, SLC25A31, SLC25A32, SLC25A33, SLC25A35, SLC25A36, SLC25A37, SLC25A38, SLC25A39, SLC25A4, SLC25A40, SLC25A42, SLC25A43,
SLC25A44, SLC25A45, SLC25A46, SLC25A48, SLC25A5, SLC25A51, SLC25A53, SLC25A6, SLC26A1, SLC26A10P, SLC26A11, SLC26A2, SLC26A3, SLC26A5, SLC26A6, SLC26A7, SLC26A8, SLC26A9, SLC27A1, SLC27A2, SLC27A4, SLC27A5, SLC28A3, SLC29A1, SLC29A2,
SLC29A3, SLC29A4, SLC2A1, SLC2A10, SLC2A11, SLC2A12, SLC2A13, SLC2A14, SLC2A2, SLC2A3, SLC2A4, SLC2A4RG, SLC2A5, SLC2A6, SLC2A8, SLC2A9, SLC30A1, SLC30A10, SLC30A3, SLC30A4, SLC30A5, SLC30A6, SLC30A7, SLC30A8, SLC30A9,
SLC31A1, SLC31A2, SLC33A1, SLC33A2, SLC35A1, SLC35A2, SLC35A3, SLC35A4, SLC35A5, SLC35B1, SLC35B2, SLC35B3, SLC35B4, SLC35C1, SLC35D1, SLC35D2, SLC35D3, SLC35D4, SLC35E1, SLC35E2A, SLC35E2B, SLC35E3, SLC35E4, SLC35F2, SLC35F3,
SLC35F5, SLC35F6, SLC35G1, SLC35G2, SLC35H1, SLC36A1, SLC36A3, SLC36A4, SLC37A1, SLC37A2, SLC37A3, SLC38A1, SLC38A10, SLC38A11, SLC38A12, SLC38A2, SLC38A3, SLC38A5, SLC38A6, SLC38A7, SLC38A8, SLC38A9, SLC39A1, SLC39A10, SLC39A11,
SLC39A12, SLC39A13, SLC39A14, SLC39A2, SLC39A3, SLC39A5, SLC39A6, SLC39A7, SLC39A8, SLC39A9, SLC3A1, SLC3A2, SLC41A1, SLC41A2, SLC41A3, SLC43A1, SLC43A2, SLC43A3, SLC44A1, SLC44A2, SLC44A3, SLC44A4, SLC45A1, SLC45A2, SLC45A3,
SLC45A4, SLC46A2, SLC46A3, SLC47A2, SLC48A1, SLC49A3, SLC49A4, SLC4A1, SLC4A11, SLC4A1AP, SLC4A2, SLC4A3, SLC4A5, SLC4A7, SLC4A8, SLC4A9, SLC50A1, SLC51B, SLC52A2, SLC52A3, SLC5A1, SLC5A12, SLC5A3, SLC5A5, SLC5A6,
SLC5A7, SLC5A9, SLC60A2, SLC66A1, SLC66A1LP, SLC66A2, SLC66A3, SLC67A2, SLC68A1, SLC6A1, SLC6A11, SLC6A13, SLC6A14, SLC6A16, SLC6A17, SLC6A18, SLC6A19, SLC6A4, SLC6A6, SLC6A9, SLC71A1, SLC71A2, SLC71A3P, SLC75A1, SLC7A1,
SLC7A10, SLC7A11, SLC7A13, SLC7A14, SLC7A2, SLC7A5, SLC7A6, SLC7A6OS, SLC7A7, SLC7A8, SLC8A2, SLC8A3, SLC8B1, SLC9A1, SLC9A2, SLC9A4, SLC9A5, SLC9A6, SLC9A7, SLC9A8, SLC9A9, SLC9B1, SLC9B2, SLC9C1, SLC9C2,
SLC9D1, SLCO1B1, SLCO1B3, SLCO2A1, SLCO3A1, SLCO4A1, SLCO5A1, SLCO6A1, SLF1, SLF2, SLFN11, SLFN12, SLFN12L, SLFN13, SLFN5, SLFNL1, SLIRP, SLIRP-OT1, SLIT1, SLIT3, SLITRK1, SLITRK2, SLITRK3, SLITRK5, SLITRK6,
SLK, SLN, SLPI, SLTM, SLU7, SLURP1, SLURP2, SLX4, SLX4IP, SLX9, SMAD2, SMAD3, SMAD4, SMAD5, SMAD6, SMAD7, SMAGP, SMAP1, SMAP2, SMARCA1, SMARCA2, SMARCA4, SMARCA5, SMARCAD1, SMARCAL1,
SMARCC1, SMARCC2, SMARCD1, SMARCD2, SMC1A, SMC1B, SMC2, SMC3, SMC4, SMC5, SMC6, SMCHD1, SMCO1, SMCO3, SMCO4, SMCP, SMCR8, SMG1, SMG5, SMG6, SMG7, SMG8, SMG9, SMIM1, SMIM10,
SMIM10L1, SMIM10L2A, SMIM10L2B, SMIM11, SMIM11B, SMIM12, SMIM13, SMIM14, SMIM15, SMIM18, SMIM19, SMIM20, SMIM21, SMIM22, SMIM24, SMIM26, SMIM28, SMIM29, SMIM30, SMIM31, SMIM33, SMIM35, SMIM36, SMIM38, SMIM43,
SMIM5, SMIM7, SMIM8, SMKR1, SMNDC1, SMO, SMOC1, SMOC2, SMOX, SMPD1, SMPD2, SMPD3, SMPD4, SMPDL3A, SMPDL3B, SMR3A, SMS, SMTN, SMU1, SMUG1, SMURF1, SMURF2, SMYD1, SMYD2, SMYD3,
SMYD4, SMYD5, SNAI1, SNAI2, SNAI3, SNAP23, SNAP25, SNAP29, SNAP47, SNAP91, SNAPC1, SNAPC2, SNAPC3, SNAPC4, SNAPC5, SNAPIN, SNCAIP, SNCB, SNCG, SND1, SNED1, SNF8, SNIP1, SNN, SNORC,
SNPH, SNRK, SNRNP200, SNRNP25, SNRNP35, SNRNP40, SNRNP48, SNRNP70, SNRPA, SNRPA1, SNRPB, SNRPB2, SNRPC, SNRPD1, SNRPD2, SNRPD3, SNRPE, SNRPF, SNRPG, SNRPN, SNTA1, SNTB1, SNTB2, SNTG1, SNTG2,
SNTN, SNU13, SNUPN, SNURF, SNW1, SNX1, SNX10, SNX11, SNX12, SNX13, SNX14, SNX15, SNX16, SNX17, SNX18, SNX19, SNX2, SNX21, SNX22, SNX24, SNX25, SNX27, SNX29, SNX3, SNX30,
SNX31, SNX32, SNX33, SNX4, SNX5, SNX6, SNX8, SNX9, SOAT1, SOAT2, SOCS1, SOCS2, SOCS3, SOCS4, SOCS5, SOCS6, SOD1, SOD2, SOHLH2, SON, SORBS1, SORBS3, SORCS1, SORCS2, SORCS3,
SORD, SORL1, SORT1, SOS1, SOS2, SOST, SOSTDC1, SOWAHA, SOWAHB, SOWAHC, SOWAHD, SOX12, SOX13, SOX14, SOX2, SOX3, SOX5, SOX6, SOX7, SOX8, SOX9, SP1, SP100, SP140, SP140L,
SP2, SP3, SP4, SP5, SP7, SP8, SP9, SPA17, SPACA1, SPACA5, SPACA6, SPACA9, SPACDR, SPAG1, SPAG16, SPAG17, SPAG4, SPAG5, SPAG7, SPAG8, SPAG9, SPAM1, SPANXN3, SPART, SPAST,
SPATA1, SPATA12, SPATA13, SPATA17, SPATA19, SPATA2, SPATA20, SPATA21, SPATA24, SPATA2L, SPATA32, SPATA33, SPATA4, SPATA46, SPATA6, SPATA6L, SPATA7, SPATC1, SPATS2, SPATS2L, SPC24, SPCS1, SPCS2, SPCS3, SPDEF,
SPDL1, SPDYA, SPDYC, SPECC1, SPECC1L, SPEF1, SPEF2, SPEG, SPEM1, SPEN, SPESP1, SPG11, SPG21, SPG7, SPHK1, SPHK2, SPHKAP, SPI1, SPIC, SPICE1, SPIDR, SPIN1, SPIN2B, SPIN3, SPIN4,
SPINDOC, SPINK13, SPINK14, SPINK2, SPINK4, SPINK5, SPINK7, SPINT1, SPINT2, SPINT3, SPIRE1, SPIRE2, SPMIP10, SPMIP11, SPMIP2, SPMIP3, SPMIP4, SPMIP5, SPMIP6, SPN, SPNS1, SPNS2, SPOCD1, SPOCK1, SPON2,
SPOP, SPOPL, SPOUT1, SPP1, SPPL2A, SPPL2B, SPPL3, SPR, SPRED1, SPRED2, SPRED3, SPRING, SPRR1A, SPRR2A, SPRY1, SPRY2, SPRY4, SPRYD3, SPRYD4, SPRYD7, SPSB1, SPSB2, SPSB3, SPSB4, SPTA1
